Organism: Candida dubliniensis CD36
Source: Gene Ontology annotations
Aspect: molecular function
Evidence codes: IEA electronic annotation

Genes annotated directly (2):
- CMK2 (calmodulin-dependent protein kinase): enables, IEA
- TEF2 (translation elongation factor EF-1 alpha): enables, IEA

GO term: calmodulin binding
Binding to calmodulin, a calcium-binding protein with many roles, both in the calcium-bound and calcium-free states.
Identifier: GO:0005516
Parent terms: is a protein binding
